# NCI-H209

Organism: Homo sapiens
Source: Harmonizome dataset Sanger Dependency Map Cancer Cell Line Proteomics
Set type: cell line
Association: gene-cell line associations by differential expression of genes across cell lines
Measurement: protein expression by mass spectrometry

cell line derived from Small Cell Lung Carcinoma Metastasis (Cell Model Passports, SIDM00706)

Higher abundance (99):
CBX1, GPRIN1, EIF4ENIF1, CCDC126, FGD3, OSBPL5, CIRBP, LOC101929615, BLTP3A, CCDC71, TBCB, LOC105377500, MEA1, BCR, SIRT3, FCHSD2, BAG5, IGF2BP1, TRAPPC3, GTF2A1, CMIP, HGH1, CCDC88C, PRR36, COMMD6,
PCBP3, PUM1, DCAF16, ABAT, RAB9A, CRIP2, NFYC, RAB35, SMS, POLR2I, COL3A1, ZNF428, FN3KRP, C17orf75, RGS12, EEFSEC, BRD8, LRBA, MEAF6, TRIM28, FXR2, BCAS2, C1orf122, ZNF706, GLRX5,
COG6, DHX16, POLR1D, ACTA2, LPCAT1, SAMD1, NDE1, TBCC, TFG, REPS1, PYGM, GCC2, KHDRBS1, ENY2, MYO7A, ADI1, OSBPL11, SSX8P, HNRNPA0, FOXK2, USP21, DLGAP4, TPD52, RABL6, USP14,
MDC1, COBL, GINS1, HSD17B11, MDP1, SF3A1, STK32C, STAU2, TRIM24, RING1, CHMP1B, DPY30, NUSAP1, MUC3A, DAXX, MAN2A1, DTD1, ZC3H4, PCM1, WTAP, ARMC8, LINC00428, TOX4, TBL3

Lower abundance (98):
- ACBD5 (acyl-CoA binding domain containing 5)
- ARL8B (ARF like GTPase 8B)
- ATAD3A (ATPase family AAA domain containing 3A)
- ATF7 (activating transcription factor 7)
- ATP2A1 (ATPase sarcoplasmic/endoplasmic reticulum Ca2+ transporting 1)
- ATP2C1 (ATPase secretory pathway Ca2+ transporting 1)
- BIRC6 (baculoviral IAP repeat containing 6)
- CA2 (carbonic anhydrase 2)
- CCDC90B (coiled-coil domain containing 90B)
- CDC42 (cell division cycle 42)
- CGNL1 (cingulin like 1)
- CHMP7 (charged multivesicular body protein 7)
- CKS1B (CDC28 protein kinase regulatory subunit 1B)
- CLIP2 (CAP-Gly domain containing linker protein 2)
- CLTCL1 (clathrin heavy chain like 1)
- CRYAB (crystallin alpha B)
- CUL1 (cullin 1)
- DHRS7B (dehydrogenase/reductase 7B)
- DHTKD1 (dehydrogenase E1 and transketolase domain containing 1)
- DHX30 (DExH-box helicase 30)
- DLD (dihydrolipoamide dehydrogenase)
- DST (dystonin)
- DZIP3 (DAZ interacting zinc finger protein 3)
- EMC1 (ER membrane protein complex subunit 1)
- FYCO1 (FYVE and coiled-coil domain autophagy adaptor 1)
- GAR1 (GAR1 ribonucleoprotein)
- GFM1 (G elongation factor mitochondrial 1)
- GLUD1 (glutamate dehydrogenase 1)
- GOSR1 (golgi SNAP receptor complex member 1)
- GTF3C2 (general transcription factor IIIC subunit 2)
- HIGD2A (HIG1 hypoxia inducible domain family member 2A)
- HSD17B12 (hydroxysteroid 17-beta dehydrogenase 12)
- HSD3B1 (hydroxy-delta-5-steroid dehydrogenase, 3 beta- and steroid delta-isomerase 1)
- IMP3 (IMP U3 small nucleolar ribonucleoprotein 3)
- KRT84 (keratin 84)
- LARS2 (leucyl-tRNA synthetase 2, mitochondrial)
- LOC100129924
- LOC100131158
- LRPPRC (leucine rich pentatricopeptide repeat containing)
- MAGEA4 (MAGE family member A4)
- MCCC2 (methylcrotonyl-CoA carboxylase subunit 2)
- MCU (mitochondrial calcium uniporter)
- MIEF1 (mitochondrial elongation factor 1)
- MRPL47 (mitochondrial ribosomal protein L47)
- MRPS16 (mitochondrial ribosomal protein S16)
- MRPS24 (mitochondrial ribosomal protein S24)
- MRPS26 (mitochondrial ribosomal protein S26)
- MRPS27 (mitochondrial ribosomal protein S27)
- MRPS6 (mitochondrial ribosomal protein S6)
- MUC1 (mucin 1, cell surface associated)
- MYO5C (myosin VC)
- MYT1 (myelin transcription factor 1)
- NCBP1 (nuclear cap binding protein subunit 1)
- NDUFAF2 (NADH:ubiquinone oxidoreductase complex assembly factor 2)
- NOL6 (nucleolar protein 6)
- NOP2 (NOP2 nucleolar protein)
- NT5DC2 (5'-nucleotidase domain containing 2)
- NUP54 (nucleoporin 54)
- NYX (nyctalopin)
- PACS1 (phosphofurin acidic cluster sorting protein 1)
- PAM (peptidylglycine alpha-amidating monooxygenase)
- PARG (poly(ADP-ribose) glycohydrolase)
- PDIA5 (protein disulfide isomerase family A member 5)
- PES1 (pescadillo ribosomal biogenesis factor 1)
- PLAG1 (PLAG1 zinc finger)
- PMPCA (peptidase, mitochondrial processing subunit alpha)
- PMPCB (peptidase, mitochondrial processing subunit beta)
- PNO1 (partner of NOB1 homolog)
- POLR1E (RNA polymerase I subunit E)
- PRKRIP1 (PRKR interacting protein 1)
- PTCD3 (pentatricopeptide repeat domain 3)
- PTPN1 (protein tyrosine phosphatase non-receptor type 1)
- RCC1 (regulator of chromosome condensation 1)
- RFC3 (replication factor C subunit 3)
- RRP8 (ribosomal RNA processing 8)
- SACM1L (SAC1 like phosphatidylinositide phosphatase)
- SEC24A (SEC24 homolog A, COPII component)
- SERPINB5 (serpin family B member 5)
- SKIC2 (SKI2 subunit of superkiller complex)
- SLC25A13 (solute carrier family 25 member 13)
- SLC27A3 (solute carrier family 27 member 3)
- SNTB2 (syntrophin beta 2)
- SPN (sialophorin)
- STX10 (syntaxin 10)
- SV2A (synaptic vesicle glycoprotein 2A)
- TNPO3 (transportin 3)
- TOP1 (DNA topoisomerase I)
- TRO (trophinin)
- UXT (ubiquitously expressed prefoldin like chaperone)
- VKORC1 (vitamin K epoxide reductase complex subunit 1)
- VWA8 (von Willebrand factor A domain containing 8)
- WDR36 (WD repeat domain 36)
- WDR55 (WD repeat domain 55)
- WDR74 (WD repeat domain 74)
- XXYLT1 (xyloside xylosyltransferase 1)
- ZC3H14 (zinc finger CCCH-type containing 14)
- ZC3HC1 (zinc finger C3HC-type containing 1)
- ZKSCAN2 (zinc finger with KRAB and SCAN domains 2)

Link: https://cellmodelpassports.sanger.ac.uk/passports/SIDM00706
